cytolysis in another organism
Macaca mulatta, Gene Ontology annotations

The killing by an organism of a cell in another organism by means of the rupture of cell membranes and the loss of cytoplasm.

Identifier: GO:0051715
Synonyms: cytolysis in other organism; cytolysis of cells of another organism
Parent terms: is a cytolysis; is a killing of cells of another organism
Aspect: biological process
Evidence codes: IEA electronic annotation

Genes annotated directly (1):
- RNASE7 (ribonuclease A family member 7): involved in, IEA
